Organism: Homo sapiens
Source: Probes & Drugs

Targets (5):
- CYP1A2 (cytochrome P450 family 1 subfamily A member 2): biochemical pActivity 4.8
- CYP2C19 (cytochrome P450 family 2 subfamily C member 19): biochemical pActivity 5.45
- CYP2C9 (cytochrome P450 family 2 subfamily C member 9): biochemical pActivity 6.45
- CYP3A4 (cytochrome P450 family 3 subfamily A member 4): biochemical pActivity 5.3
- WRN (WRN RecQ like helicase): biochemical pActivity 7.98

Compound: WAY-331331
